Regulator: RBCK1 (RANBP2-type and C3HC4-type zinc finger containing 1)
Species: Homo sapiens
Database: RegNetwork

Targets (4):
BACH1, CREBBP, RNF31, SOCS6
